# PMC3644282-1471-2164-14-110-S3.xls-Contextual Gene Set TCGA-GBM-SPDEF SPDEF

Organism: Homo sapiens
Source: Enrichr library Rummagene transcription factors
Set type: gene sets mined from supplementary tables of open-access papers
Resource: https://rummagene.com/

Genes (95):
- UPK3B (uroplakin 3B)
- INPP1 (inositol polyphosphate-1-phosphatase)
- SUN3 (Sad1 and UNC84 domain containing 3)
- CYB5R4 (cytochrome b5 reductase 4)
- TOMM5 (translocase of outer mitochondrial membrane 5)
- BICDL1 (BICD family like cargo adaptor 1)
- KCND2 (potassium voltage-gated channel subfamily D member 2)
- KHSRP (KH-type splicing regulatory protein)
- KIR2DL3 (killer cell immunoglobulin like receptor, two Ig domains and long cytoplasmic tail 3)
- GART (phosphoribosylglycinamide formyltransferase, phosphoribosylglycinamide synthetase, phosphoribosylaminoimidazole synthetase)
- WDR25 (WD repeat domain 25)
- EPHB2 (EPH receptor B2)
- KIR2DS1 (killer cell immunoglobulin like receptor, two Ig domains and short cytoplasmic tail 1)
- BIRC7 (baculoviral IAP repeat containing 7)
- MIB1 (MIB E3 ubiquitin protein ligase 1)
- TMEM86A (transmembrane protein 86A)
- CTR9 (CTR9 component of Paf1/RNA polymerase II complex)
- FBXO6 (F-box protein 6)
- TBL1Y (transducin beta like 1 Y-linked)
- ZNF445 (zinc finger protein 445)
- KIR2DS2 (killer cell immunoglobulin like receptor, two Ig domains and short cytoplasmic tail 2)
- TAF2 (TATA-box binding protein associated factor 2)
- YTHDC2 (YTH N6-methyladenosine RNA binding protein C2)
- PHOSPHO2 (phosphatase, orphan 2)
- CCL2 (C-C motif chemokine ligand 2)
- ADRM1 (ADRM1 26S proteasome ubiquitin receptor)
- AANAT (aralkylamine N-acetyltransferase)
- TGDS (TDP-glucose 4,6-dehydratase)
- SH3BP5L (SH3 binding domain protein 5 like)
- KIR2DL2 (killer cell immunoglobulin like receptor, two Ig domains and long cytoplasmic tail 2)
- NXNL1 (nucleoredoxin like 1)
- FZD6 (frizzled class receptor 6)
- KIR2DL1 (killer cell immunoglobulin like receptor, two Ig domains and long cytoplasmic tail 1)
- SLC17A3 (solute carrier family 17 member 3)
- CDON (cell adhesion associated, oncogene regulated)
- MLLT1 (MLLT1 super elongation complex subunit)
- NSUN2 (NOP2/Sun RNA methyltransferase 2)
- MINPP1 (multiple inositol-polyphosphate phosphatase 1)
- SMPDL3B (sphingomyelin phosphodiesterase acid like 3B)
- KIR3DL1 (killer cell immunoglobulin like receptor, three Ig domains and long cytoplasmic tail 1)
- KIR2DS3 (killer cell immunoglobulin like receptor, two Ig domains and short cytoplasmic tail 3)
- KIR2DL5A (killer cell immunoglobulin like receptor, two Ig domains and long cytoplasmic tail 5A)
- KLRC2 (killer cell lectin like receptor C2)
- KIR3DL2 (killer cell immunoglobulin like receptor, three Ig domains and long cytoplasmic tail 2)
- RBMS1 (RNA binding motif single stranded interacting protein 1)
- KIR2DL5B (killer cell immunoglobulin like receptor, two Ig domains and long cytoplasmic tail 5B)
- STRADA (STE20 related adaptor alpha)
- CSK (C-terminal Src kinase)
- KLRC4 (killer cell lectin like receptor C4)
- GLYCTK (glycerate kinase)
- DCLRE1C (DNA cross-link repair 1C)
- TRAK1 (trafficking kinesin protein 1)
- EFHB (EF-hand domain family member B)
- PDE7A (phosphodiesterase 7A)
- ABHD14A (abhydrolase domain containing 14A)
- ZNF324B (zinc finger protein 324B)
- ZNF324 (zinc finger protein 324)
- KDM3B (lysine demethylase 3B)
- TBL1X (transducin beta like 1 X-linked)
- KCND3 (potassium voltage-gated channel subfamily D member 3)
- CLDN12 (claudin 12)
- DNAJA2 (DnaJ heat shock protein family (Hsp40) member A2)
- KIR2DS5 (killer cell immunoglobulin like receptor, two Ig domains and short cytoplasmic tail 5)
- ACBD4 (acyl-CoA binding domain containing 4)
- BCLAF1 (BCL2 associated transcription factor 1)
- MYOM3 (myomesin 3)
- KIR3DS1 (killer cell immunoglobulin like receptor, three Ig domains and short cytoplasmic tail 1)
- PCM1 (pericentriolar material 1)
- KIR3DL3 (killer cell immunoglobulin like receptor, three Ig domains and long cytoplasmic tail 3)
- CYP1A2 (cytochrome P450 family 1 subfamily A member 2)
- TTC1 (tetratricopeptide repeat domain 1)
- CALML4 (calmodulin like 4)
- RNF14 (ring finger protein 14)
- BNC2 (basonuclin zinc finger protein 2)
- CCDC57 (coiled-coil domain containing 57)
- PHTF2 (putative homeodomain transcription factor 2)
- TOMM20L (translocase of outer mitochondrial membrane 20 like)
- MYO10 (myosin X)
- KIR2DL4 (killer cell immunoglobulin like receptor, two Ig domains and long cytoplasmic tail 4)
- RCAN3 (regulator of calcineurin 3)
- ANKS3 (ankyrin repeat and sterile alpha motif domain containing 3)
- APBB1IP (amyloid beta precursor protein binding family B member 1 interacting protein)
- KIR3DP1 (killer cell immunoglobulin like receptor, three Ig domains pseudogene 1)
- KIR2DS4 (killer cell immunoglobulin like receptor, two Ig domains and short cytoplasmic tail 4 (gene/pseudogene))
- SIN3B (SIN3 transcription regulator family member B)
- KIR2DP1 (killer cell immunoglobulin like receptor, two Ig domains pseudogene 1)
- ESRRG (estrogen related receptor gamma)
- LELP1 (late cornified envelope like proline rich 1)
- MAZ (MYC associated zinc finger protein)
- PIWIL2 (piwi like RNA-mediated gene silencing 2)
- TCERG1 (transcription elongation regulator 1)
- RGS2 (regulator of G protein signaling 2)
- OAZ2 (ornithine decarboxylase antizyme 2)
- SULT1E1 (sulfotransferase family 1E member 1)
- SYNE3 (spectrin repeat containing nuclear envelope family member 3)

Study: PMC3644282
